Disease: nephronophthisis
Species: Xenopus laevis
Database: Alliance of Genome Resources disease annotations
Description: A kidney disease that is characterized by a chronic tubulointerstitial nephritis that progress to terminal renal failure during the second decade (juvenile form) or before the age of 5 years (infantile form) resulting from dysfunction of ciliary proteins (ciliopathy).
Identifier: DOID:12712
Synonyms: medullary cystic disease; medullary cystic kidney
Parent terms: is a autosomal recessive disease; is a cystic kidney disease
Child terms with annotated genes: nephronophthisis 1 (1); nephronophthisis 2 (2); nephronophthisis 3 (1); nephronophthisis 4 (1); nephronophthisis 7 (2); nephronophthisis-like nephropathy 1 (1); nephronophthisis 11 (1); nephronophthisis 12 (1); nephronophthisis 9 (1); nephronophthisis 14 (2); nephronophthisis 15 (2); nephronophthisis 16 (1); nephronophthisis 18 (2); nephronophthisis 19 (2); nephronophthisis 20 (2)
Evidence codes: IEA electronic annotation

Associated genes (9):
- iqcb1.L (IQ motif containing B1 L homeolog): implicated via orthology, IEA based on IQCB1 (Hsa)
- iqcb1p.S (IQ motif containing B1 pseudogene S homeolog): implicated via orthology, IEA based on IQCB1 (Hsa)
- nphp1.L (nephronophthisis 1 (juvenile) L homeolog): implicated via orthology, IEA based on NPHP1 (Hsa)
- nphp3.L (nephronophthisis 3 (adolescent) L homeolog): implicated via orthology, IEA based on NPHP3 (Hsa)
- nphp4.2.L (nephronophthisis 4, gene 2 L homeolog): implicated via orthology, IEA based on NPHP4 (Hsa)
- rpgrip1l.L (RPGRIP1-like L homeolog): implicated via orthology, IEA based on RPGRIP1L (Hsa)
- slc41a1.L (solute carrier family 41 member 1 L homeolog): implicated via orthology, IEA based on SLC41A1 (Hsa)
- slc41a1.S (solute carrier family 41 member 1 S homeolog): implicated via orthology, IEA based on SLC41A1 (Hsa)
- tmem67.S (transmembrane protein 67 S homeolog): implicated via orthology, IEA based on TMEM67 (Hsa)

Further genes annotated to more specific terms (18):
anks6.L, cep164.L, cep164.S, cep83.L, cep83.S, dcdc2.L, dcdc2.S, glis2.L, glis2.S, invs.L, invs.S, mapkbp1.L, mapkbp1.S, nek8.S, ttc21b.L, xpnpep3.L, znf423.L, znf423.S
